Phenotype: resistance to chemicals: decreased (cerulenin | sirolimus)
Species: Saccharomyces cerevisiae S288C
Database: Saccharomyces Genome Database phenotype annotations
Parent terms: is a resistance to chemicals: decreased

Genes whose perturbation gives this phenotype (6):
- SLM4 (Slm4p): null, classical genetics, sensitive to the additive effects of low dose of rapamycin and cerulenin PMID:37563253
- ACC1 (acetyl-CoA carboxylase ACC1): activation, classical genetics, sensitive to the additive effects of low dose of rapamycin and cerulenin PMID:37563253
- EGO2 (Ego2p): null, classical genetics, sensitive to the additive effects of low dose of rapamycin and cerulenin PMID:37563253
- MEH1 (Meh1p): null, classical genetics, sensitive to the additive effects of low dose of rapamycin and cerulenin PMID:37563253
- GTR1 (Rag GTPase GTR1): null, classical genetics, sensitive to the additive effects of low dose of rapamycin and cerulenin PMID:37563253; reduction of function, classical genetics, sensitive to the additive effects of low dose of rapamycin and cerulenin PMID:37563253
- GTR2 (Gtr2p): null, classical genetics, sensitive to the additive effects of low dose of rapamycin and cerulenin PMID:37563253; reduction of function, classical genetics, sensitive to the additive effects of low dose of rapamycin and cerulenin PMID:37563253
